Organism: Homo sapiens
Source: Enrichr library DisGeNET
Set type: genes associated with a disease
Resource: https://www.disgenet.org

Genes (75):
- ABCB1 (ATP binding cassette subfamily B member 1)
- AKT1 (AKT serine/threonine kinase 1)
- ANXA6 (annexin A6)
- APOE (apolipoprotein E)
- AR (androgen receptor)
- BAG1 (BAG cochaperone 1)
- BCL2 (BCL2 apoptosis regulator)
- BDNF (brain derived neurotrophic factor)
- BHLHE22 (basic helix-loop-helix family member e22)
- BRCA1 (BRCA1 DNA repair associated)
- BRCA2 (BRCA2 DNA repair associated)
- CA9 (carbonic anhydrase 9)
- CAPG (capping actin protein, gelsolin like)
- CCND1 (cyclin D1)
- CD24 (CD24 molecule)
- CD44 (CD44 molecule (IN blood group))
- CDC25A (cell division cycle 25A)
- CDK2 (cyclin dependent kinase 2)
- CDKN1B (cyclin dependent kinase inhibitor 1B)
- CHEK2 (checkpoint kinase 2)
- COL18A1 (collagen type XVIII alpha 1 chain)
- CYP2D6 (cytochrome P450 family 2 subfamily D member 6 (gene/pseudogene))
- EEF1A2 (eukaryotic translation elongation factor 1 alpha 2)
- EEF1B2P2 (eukaryotic translation elongation factor 1 beta 2 pseudogene 2)
- EGFR (epidermal growth factor receptor)
- ERBB2 (erb-b2 receptor tyrosine kinase 2)
- EREG (epiregulin)
- ESR1 (estrogen receptor 1)
- ESR2 (estrogen receptor 2)
- EZH2 (enhancer of zeste 2 polycomb repressive complex 2 subunit)
- FASN (fatty acid synthase)
- FKBP4 (FKBP prolyl isomerase 4)
- GSTP1 (glutathione S-transferase pi 1)
- HDAC8 (histone deacetylase 8)
- HOXB13 (homeobox B13)
- HSPB1 (heat shock protein family B (small) member 1)
- HSPB2 (heat shock protein family B (small) member 2)
- HSPB3 (heat shock protein family B (small) member 3)
- IL17RB (interleukin 17 receptor B)
- JAG1 (jagged canonical Notch ligand 1)
- KLK10 (kallikrein related peptidase 10)
- KRT18 (keratin 18)
- KRT19 (keratin 19)
- MIR140 (microRNA 140)
- MIR195 (microRNA 195)
- MIR375 (microRNA 375)
- MIR495 (microRNA 495)
- MMP1 (matrix metallopeptidase 1)
- MPO (myeloperoxidase)
- MUC1 (mucin 1, cell surface associated)
- MYC (MYC proto-oncogene, bHLH transcription factor)
- NEFL (neurofilament light chain)
- NFKB1 (nuclear factor kappa B subunit 1)
- NUPR1 (nuclear protein 1, transcriptional regulator)
- PDLIM4 (PDZ and LIM domain 4)
- PGR (progesterone receptor)
- PHB2 (prohibitin 2)
- PIK3CA (phosphatidylinositol-4,5-bisphosphate 3-kinase catalytic subunit alpha)
- PITX2 (paired like homeodomain 2)
- PTGS2 (prostaglandin-endoperoxide synthase 2)
- PTHLH (parathyroid hormone like hormone)
- RASSF1 (Ras association domain family member 1)
- RPS6KB1 (ribosomal protein S6 kinase B1)
- RRM2 (ribonucleotide reductase regulatory subunit M2)
- SFRP1 (secreted frizzled related protein 1)
- SOX2 (SRY-box transcription factor 2)
- TACC3 (transforming acidic coiled-coil containing protein 3)
- TBC1D9 (TBC1 domain family member 9)
- TNFRSF10A (TNF receptor superfamily member 10a)
- TNFRSF10B (TNF receptor superfamily member 10b)
- TOP2A (DNA topoisomerase II alpha)
- TP53 (tumor protein p53)
- UBASH3B (ubiquitin associated and SH3 domain containing B)
- VEGFA (vascular endothelial growth factor A)
- WWP2 (WW domain containing E3 ubiquitin protein ligase 2)

Gene list: Early-Stage Breast Carcinoma
